# Cryptogenic sexual precocity

Organism: Homo sapiens
Source: DisGeNET, curated associations
Class: Disease or Syndrome

Associated genes (7):
- MKRN3 (makorin ring finger protein 3): score 0.32; CTD; 1 papers
- GNAS (GNAS complex locus): score 0.31; CTD; 2 papers
- KISS1R (KISS1 receptor): score 0.31; CTD; 0 papers
- GNRH1 (gonadotropin releasing hormone 1): score 0.30; CTD; 1 papers
- IGF1 (insulin like growth factor 1): score 0.30; CTD; 1 papers
- LHB (luteinizing hormone subunit beta): score 0.30; CTD; 1 papers
- PTGS2 (prostaglandin-endoperoxide synthase 2): score 0.30; CTD; 1 papers

UMLS: C0271527
